Organism: Xenopus laevis
Source: Gene Ontology annotations
Aspect: cellular component
Evidence codes: ISS sequence or structural similarity

Genes annotated directly: located in, ISS (4):
- actg1.S (actin gamma 1 S homeolog)
- actn1.L (actinin alpha 1 L homeolog)
- actb.L (actin, beta L homeolog)
- actn1.S (actinin alpha 1 S homeolog)

GO term: dense body
An electron dense body which may contain granules.
Identifier: GO:0097433
Parent terms: is a cellular anatomical structure; part of cytoplasm
